# arthrogryposis multiplex congenita-3

Organism: Rattus norvegicus
Source: Rat Genome Database disease ontology annotations
Evidence codes: ISO sequence orthology

An arthrogryposis multiplex congenita that is characterized by decreased fetal movements, hypotonia, variable skeletal defects, including clubfoot and scoliosis, and delayed motor milestones with difficulty walking and that has material basis in homozygous or compound heterozygous mutation in the SYNE1 gene on chromosome 6q25.

Genes annotated directly (1):
- Syne1 (spectrin repeat containing nuclear envelope protein 1): ISO from OMIM; ISO from ClinVar PMID:18414213

Identifier: DOID:0080979
Synonyms: AMC3; AMCM; arthrogryposis multiplex congenita 3, myogenic type; arthrogryposis multiplex congenita, myogenic type
Parent terms: is a arthrogryposis multiplex congenita
